Organism: Homo sapiens
Source: Gene Ontology annotations
Aspect: biological process
Evidence codes: IBA biological aspect of ancestor; IDA direct assay; IEA electronic annotation; ISS sequence or structural similarity

Genes annotated directly (8):
- CCND1 (cyclin D1): involved in, IDA PMID:17344214
- EDN1 (endothelin 1): involved in, IEA
- LEPR: involved in, ISS; IEA
- LRP2 (LDL receptor related protein 2): involved in, IDA (occurs in choroid plexus epithelial cell) PMID:17324488; IEA
- NR1D1 (nuclear receptor subfamily 1 group D member 1): involved in, ISS; IBA; IEA
- SIRT1 (sirtuin 1): involved in, ISS; IEA
- SLC6A3 (solute carrier family 6 member 3): involved in, IEA
- STAT3 (signal transducer and activator of transcription 3): involved in, IDA PMID:17344214

Further genes annotated to more specific terms (14):
ADIPOR1, MKKS, BBS4, FGF23, UGCG, BBS2, GCK, NR4A3, FGB, INHBB, CA3, PID1, CCNA2, LEP

GO term: response to leptin
Any process that results in a change in state or activity of a cell or an organism (in terms of movement, secretion, enzyme production, gene expression, etc.) as a result of a leptin stimulus. Leptin is a hormone manufactured primarily in the adipocytes of white adipose tissue, and the level of circulating leptin is directly proportional to the total amount of fat in the body. It plays a key role in regulating energy intake and energy expenditure, including appetite and metabolism].
Identifier: GO:0044321
Synonyms: response to leptin stimulus
Parent terms: is a response to hormone
Child terms with annotated genes: cellular response to leptin stimulus (17)
